Organism: Macaca mulatta
Source: Gene Ontology annotations
Aspect: biological process
Further genes annotated only to more specific terms: 315
Evidence codes: IBA biological aspect of ancestor; IEA electronic annotation

Genes annotated directly (5):
- A0A5F8A6W3: involved in, IBA
- ADAM8 (ADAM metallopeptidase domain 8): involved in, IBA; IEA
- EFNA5 (ephrin A5): involved in, IBA; IEA
- LOC114672614: involved in, IBA
- RAP1GAP (RAP1 GTPase activating protein): involved in, IBA

Genes annotated directly: involved in, IEA (10):
- EPHA3 (EPH receptor A3)
- EPHA7 (EPH receptor A7)
- EPHB3 (EPH receptor B3)
- FUT7 (fucosyltransferase 7)
- JAK2 (Janus kinase 2)
- MINK1 (misshapen like kinase 1)
- PODXL (podocalyxin like)
- SFN (stratifin)
- SRC (SRC proto-oncogene, non-receptor tyrosine kinase)
- ZDHHC2 (zinc finger DHHC-type palmitoyltransferase 2)

GO term: regulation of cell-cell adhesion
Any process that modulates the frequency, rate or extent of attachment of a cell to another cell.
Identifier: GO:0022407
Parent terms: is a regulation of cell adhesion
Regulates: regulates cell-cell adhesion
Child terms with annotated genes: negative regulation of cell-cell adhesion (129); positive regulation of cell-cell adhesion (201); regulation of cell-cell adhesion mediated by integrin (11); regulation of homotypic cell-cell adhesion (28); regulation of heterotypic cell-cell adhesion (19); regulation of calcium-independent cell-cell adhesion (2); regulation of cell-cell adhesion involved in gastrulation (8); regulation of synaptic membrane adhesion (1); regulation of leukocyte cell-cell adhesion (247); regulation of homophilic cell adhesion (1); regulation of cell-cell adhesion mediated by cadherin (12)
